Phenotype: decreased protein level in anaphase-promoting complex
Species: Schizosaccharomyces pombe
Database: PomBase single-locus phenotype annotations
Description: A cell phenotype observed in the vegetative growth phase of the life cycle in which the amount of a protein measured in the anaphase-promoting complex is lower than normal.
Identifier: FYPO:0005004
Synonyms: decreased anaphase-promoting complex protein level during vegetative growth; decreased protein level in anaphase-promoting complex during vegetative growth; decreased protein level in APC; decreased protein level in cyclosome; reduced protein level in anaphase-promoting complex
Parent terms: is a abnormal subcellular component during vegetative growth; is a decreased protein level during vegetative growth; is a abnormal protein complex composition

Genes whose perturbation gives this phenotype (2):
- cut9 (anaphase-promoting complex TPR lobe subcomplex subunit Cut9/Apc6): cut9-665 (amino_acid_mutation, Not assayed or wild type, Other) PMID:9264466
- nuc2 (anaphase-promoting complex TPR lobe subcomplex subunit Apc3): nuc2-663 (amino_acid_mutation, Not assayed or wild type, Other) PMID:9264466
